Organism: Homo sapiens
Source: Gene Ontology annotations
Aspect: biological process
Evidence codes: ISS sequence or structural similarity

Genes annotated directly (1):
- ZWINT (ZW10 interacting kinetochore protein): involved in, ISS

GO term: homologous chromosome orientation in meiotic metaphase I
The cell cycle process in which the sister centromeres and kinetochores of one chromosome are fused and orientated so the chromosomes attach to microtubules that emanate from the same spindle pole. This process ensures that homologous l chromosomes are segregated at anaphase of meiosis I.
Identifier: GO:0031619
Parent terms: is a chromosome localization; part of meiotic metaphase I homologous chromosome alignment
